Recruited airspace macrophage, Lung
Mus musculus, CellMarker 2.0

Papers: Single cell RNA sequencing identifies unique inflammatory airspace macrophage subsets. JCI insight 2019 (PMID 30721157)
Tissue: Lung
Condition: normal

Marker genes (6):
- Mafb (MAF bZIP transcription factor B): experiment (PMID 30721157)
- Apoe (apolipoprotein E): experiment (PMID 30721157)
- Sell (selectin, lymphocyte): experiment (PMID 30721157)
- Ccr5 (C-C motif chemokine receptor 5): experiment (PMID 30721157)
- Cd14 (CD14 antigen): experiment (PMID 30721157)
- Ly6c1 (lymphocyte antigen 6 family member C1): experiment (PMID 30721157)
